stomach cancer
Homo sapiens, Harmonizome dataset GWASdb SNP-Phenotype Associations

A gastrointestinal system cancer that is located_in the stomach. (Human Disease Ontology, DOID_10534)

Link: http://jjwanglab.org/gwasdb/gwasdb2/gwasdb2/go_trait/HP:0012126
Set type: phenotype
Association: gene-phenotype associations by manual GWAS curation
Measurement: genetic association by data aggregation from genome-wide association and other genetic association studies

Genes (12):
- PRKAA1 (protein kinase AMP-activated catalytic subunit alpha 1)
- PSCA (prostate stem cell antigen)
- PLCE1 (phospholipase C epsilon 1)
- ZBTB20 (zinc finger and BTB domain containing 20)
- CHEK2 (checkpoint kinase 2)
- MUC1 (mucin 1, cell surface associated)
- MTX1 (metaxin 1)
- TRIM46 (tripartite motif containing 46)
- LY6K (lymphocyte antigen 6 family member K)
- PCNP (PEST proteolytic signal containing nuclear protein)
- SPATA6L (spermatogenesis associated 6 like)
- ZBTB11 (zinc finger and BTB domain containing 11)
